gap junction channel activity involved in atrial cardiac muscle cell-AV node cell electrical coupling
Canis lupus familiaris, Gene Ontology annotations

A wide pore channel activity that enables a direct cytoplasmic connection from an atrial cardiomyocyte to an AV node cell. The gap junction passes electrical signals between the cells contributing to cardiac conduction.

Identifier: GO:0086076
Synonyms: gap junction channel activity involved in atrial cardiomyocyte-atrioventricular node cell electrical coupling
Parent terms: is a gap junction channel activity involved in cardiac conduction electrical coupling
Aspect: molecular function
Evidence codes: IBA biological aspect of ancestor; IEA electronic annotation

Genes annotated directly (1):
- GJA5 (gap junction protein alpha 5): enables, IBA; IEA
